Gene group: Dynein light chains (DYN-LC)
Species: Drosophila melanogaster
Database: FlyBase gene groups
Identifier: FBgg0000382
Parent terms: subgroup of Dynein subunits (DYN)

Members (11):
- Cdlc2 (Cytoplasmic dynein light chain 2)
- CG5359 (uncharacterized protein)
- CG7276 (uncharacterized protein)
- ctp (cut up)
- Dlc90F (Dynein light chain 90F)
- Dnali1 (Dynein axonemal light intermediate chain 1)
- ODA-Dnal1 (Outer dynein arm dynein axonemal light chain 1)
- robl (roadblock)
- robl22E (robl22E)
- robl37BC (robl37BC)
- robl62A (robl62A)
